Organism: Rattus norvegicus
Source: miEAA, GO Annotations indirect mature

microRNAs (2):
- rno-miR-30c-1-3p
- rno-miR-384-5p

microRNA set: phosphatidylinositol 3-kinase complex, class IA (GO:0005943)
